microRNA set: regulation of nodal signaling pathway
Species: Mus musculus
Database: miEAA, miRPathDB GO Biological process mature

microRNAs (2):
mmu-miR-133a-3p mmu-miR-133b-3p
